Organism: Rattus norvegicus
Source: Gene Ontology annotations
Aspect: biological process
Evidence codes: IDA direct assay; IEA electronic annotation; IMP mutant phenotype; ISO sequence orthology; ISS sequence or structural similarity

Genes annotated directly (7):
- Ide (insulin degrading enzyme): involved in, ISS; IEA; ISO
- Ctsh (cathepsin H): involved in, ISS; IEA; ISO
- Ace (angiotensin I converting enzyme): involved in, IMP PMID:11299220; IDA PMID:2172462; ISO
- Cpn1 (carboxypeptidase N subunit 1): involved in, IMP PMID:11299220
- Ece1 (endothelin converting enzyme 1): involved in, ISO
- Mme (membrane metallo-endopeptidase): involved in, ISS; IEA; ISO
- Xpnpep1 (X-prolyl aminopeptidase 1): involved in, ISS; ISO

GO term: bradykinin catabolic process
The chemical reactions and pathways resulting in the breakdown of the peptide bradykinin.
Identifier: GO:0010815
Parent terms: is a catabolic process
